Organism: Mus musculus
Source: Gene Ontology annotations
Aspect: biological process
Evidence codes: IBA biological aspect of ancestor; IDA direct assay; IEA electronic annotation; IMP mutant phenotype; ISO sequence orthology; ISS sequence or structural similarity

Genes annotated directly (7):
- Lrrc8b (leucine rich repeat containing 8 family, member B): involved in, IBA
- Slc46a2 (solute carrier family 46, member 2): involved in, ISS; IEA; ISO
- Lrrc8e (leucine rich repeat containing 8 family, member E): involved in, IMP PMID:32277911; IBA; IEA; ISO
- Shoc2 (Shoc2, leucine rich repeat scaffold protein): involved in, IBA
- Lrrc8c (leucine rich repeat containing 8 family, member C): involved in, ISS; IBA; IEA; ISO
- Lrrc8a (leucine rich repeat containing 8A VRAC subunit A): involved in, IDA PMID:32277911; IBA; IEA; ISO
- Slc19a1 (solute carrier family 19 (folate transporter), member 1): involved in, ISO

Shown not to apply (2):
- Lrrc8d (leucine rich repeat containing 8D): involved in, ISS
- Slc19a1 : involved in, IDA PMID:31511694

GO term: cyclic-GMP-AMP transmembrane import across plasma membrane
The directed movement of cyclic-GMP-AMP from outside of a cell, across the plasma membrane and into the cytosol.
Identifier: GO:0140361
Parent terms: is a purine ribonucleotide transport; is a adenine nucleotide transport; is a cyclic nucleotide transport; is a import across plasma membrane; is a guanine nucleotide transmembrane transport
